Cell type: celiac ganglion VIP neuron, peripheral nervous system
Species: Homo sapiens
Database: Human Reference Atlas ASCT+B tables
Located in: celiac ganglion
Organ: peripheral nervous system
References: Quartu (1993) https://doi.org/10.1016/0891-0618(93)90030-8; https://doi.org/10.1016/0891-0618(93)90030-8; Del Flacco (1993) https://doi.org/10.1016/0167-0115(93)90051-9; https://doi.org/10.1016/0167-0115(93)90051-9

Protein markers (1):
VIP
